Organism: Mus musculus
Source: miEAA, miRTarBase mature

microRNAs (1):
mmu-miR-26a-5p

microRNA set: Tmem43
